GO term: cellular response to sodium arsenite
Species: Homo sapiens
Database: Gene Ontology annotations
Description: Any process that results in a change in state or activity of a cell (in terms of movement, secretion, enzyme production, gene expression, etc.) as a result of a sodium arsenite stimulus.
Identifier: GO:1903936
Parent terms: is a cellular response to arsenic-containing substance; is a cellular response to salt; is a response to sodium arsenite
Aspect: biological process
Evidence codes: IDA direct assay; IEA electronic annotation; ISS sequence or structural similarity

Genes annotated directly (5):
- DAXX (death domain associated protein): involved in, IDA PMID:15016915
- HNRNPA1 (heterogeneous nuclear ribonucleoprotein A1): involved in, IDA PMID:27694260
- HSF1 (heat shock transcription factor 1): involved in, IDA PMID:15016915
- MAPK13 (mitogen-activated protein kinase 13): involved in, IDA PMID:9218798
- ZC3H12A (zinc finger CCCH-type containing 12A): involved in, ISS; IEA
